Organism: Homo sapiens
Source: Enrichr library ENCODE TF ChIP-seq 2015
Set type: target genes near binding peaks of a transcription factor in ChIP experiments
Resource: http://genome.ucsc.edu/ENCODE/downloads.html

Genes (2000):
AAMDC, AAR2, AARS1, ABCA17P, ABCA7, ABCB10, ABCB9, ABCF3, ABHD11, ABHD14B, ABHD17B, ABHD6, ABI1, ABI2, ABLIM3, ABO, ACAD9, ACADSB, ACER2, ACLY, ACP2, ACSL4, ACTB, ACTL6A, ACTR10,
ACTR3, ACVR1C, ADAMTS18, ADAT2, ADGRV1, ADH5, ADHFE1, ADI1, ADM, ADORA2A-AS1, ADPGK, ADSL, AFF1, AFF4, AFG3L1P, AGAP2-AS1, AGL, AHCYL1, AHSA1, AKAP8, AKIRIN2, ALAD, ALDH16A1, ALDH3A2, ALDH6A1,
ALG2, ALOX12, ALOXE3, AMD1, AMFR, AMOT, AMOTL1, ANG, ANKIB1, ANKRD13C, ANKRD13C-DT, ANKRD13D, ANKRD2, ANKRD30BL, ANKRD34B, ANKRD37, ANKRD54, ANKRD63, ANKRD9, ANO6, ANP32B, ANPEP, ANXA11, ANXA4, ANXA9,
AOC2, AP1B1, AP1B1P1, AP1G1, AP1M1, AP1S3, AP2B1, AP2S1, AP3D1, APBA3, APBB2, APIP, APOO, APPL2, ARF1, ARF4, ARF6, ARFGEF2, ARHGAP10, ARHGAP12, ARHGAP22, ARHGAP27, ARHGAP45, ARHGEF19, ARID4A,
ARK2N, ARL6IP4, ARMC6, ARMC8, ARMCX4, ARNT, ARNT2, ARPC1B, ARPC5, ARPP19, ASB16, ASB3, ASNS, ASPG, ASXL1, ATE1, ATG10, ATG101, ATG13, ATG2B, ATG3, ATG4B, ATG4D, ATL3, ATM,
ATP13A1, ATP13A2, ATP1B3, ATP23, ATP5F1E, ATP5MC3, ATP5MK, ATP5PO, ATP6V0A4, ATP6V1D, ATP6V1E1, ATP6V1G1, ATP6V1G2, ATP8B2, ATP8B3, ATP8B5P, ATPAF2, ATR, ATRIP, ATRN, ATXN10, AURKC, AVL9, B3GALNT2, B3GALT4,
B3GALT5-AS1, B4GALT3, BAG3, BAG4, BAMBI, BANP, BBOF1, BCAM, BCAT2, BCDIN3D, BCL2L13, BCL3, BCLAF1, BDNF-AS, BDP1, BEND6, BHLHE23, BICRAL, BIK, BIN3, BIRC6, BLOC1S6, BMP2K, BMS1, BNIP3L,
BORCS5, BORCS7, BORCS7-ASMT, BORCS8, BORCS8-MEF2B, BRCA2, BRF1, BRICD5, BRWD1, BSCL2, BSN, BSN-DT, BSND, BSPRY, BSX, BTBD1, BTG1, BTG3, BYSL, C11ORF48, C12orf57, C12orf75, C14orf39, C15orf40, C15orf61,
C16orf95, C17orf75, C18orf32, C19orf44, C19orf53, C1orf122, C1QTNF6, C2CD4D, C2orf15, C2orf72, C5orf24, C8orf44, C8orf44-SGK3, C9orf78, CA13, CA5B, CA5BP1, CA8, CAAP1, CAB39L, CABIN1, CABYR, CACNA2D1, CACUL1, CADM2,
CALB1, CALCOCO2, CALM1, CALM2, CALR, CALR3, CALU, CAMTA2, CAP1, CAPRIN1, CAPSL, CARNMT1, CASC3, CASP2, CASP3, CASP6, CAST, CASTOR1, CATSPERD, CAVIN3, CBX3P2, CBY3, CC2D2B, CCDC117, CCDC137,
CCDC150, CCDC40, CCDC82, CCN1, CCN3, CCNB1, CCNB2, CCNDBP1, CCNG1, CCNG2, CCNK, CCNT1, CCT4, CCT6A, CCT6B, CD177, CD19, CD24, CD320, CD99L2, CDC27, CDC37L1, CDC42BPB, CDC45, CDCA3,
CDCA7L, CDCP1, CDH1, CDHR3, CDK12, CDK13, CDK19, CDK2AP2, CDK4, CDKL2, CDKL5, CDKN2AIP, CDKN2D, CEBPA, CEBPB, CECR3, CEMP1, CENPBD1P, CENPH, CENPK, CENPL, CENPP, CEP120, CEP135, CEP162,
CEP19, CEP44, CEP76, CEP85, CERS5, CFAP298, CFL1, CHAC1, CHCHD7, CHMP2A, CHMP4A, CHMP7, CHRNA5, CHST11, CHST15, CHST8, CHUK, CHURC1, CHURC1-FNTB, CIAO1, CIAO3, CIMIP1, CINP, CISD2, CKS2,
CLCF1, CLDN1, CLDN3, CLEC4A, CLIC3, CLIC6, CLNS1A, CLOCK, CLPX, CLSPN, CLSTN2, CLTA, CLTC, CMTM4, CNN1, CNOT7, CNOT9, COG2, COG4, COL20A1, COL25A1, COL26A1, COL27A1, COLGALT1, COPS7A,
COQ10A, COQ10B, COTL1, COX20, COX5A, CPD, CPEB2, CPEB3, CPLANE1, CPSF2, CPSF7, CPT1A, CPT1B, CREB1, CRKL, CRYBG1, CRYL1, CRYZL1, CSE1L, CSF1, CSMD1, CSNK1D, CSPP1, CTCF, CTDNEP1,
CTDSPL, CTDSPL2, CTH, CTNNB1, CTNND2, CTSH, CUL4A, CUL7, CUTA, CUTC, CWC25, CXorf38, CXXC4, CYCS, CYP27B1, CYP51A1, CYREN, CYRIB, DAP3, DARS2, DCAF6, DCBLD1, DCLRE1C, DCPH1, DDI2,
DDX17, DDX31, DDX39B, DDX41, DDX46, DDX50, DDX51, DDX54, DDX55, DENR, DEPDC1B, DEPDC4, DEPDC5, DESI1, DGCR2, DHDDS, DHRS1, DHRS3, DHRS4, DHTKD1, DHX34, DHX35, DLG1, DLST, DMAC2L,
DMC1, DMRT1, DNAAF10, DNAAF19, DNAJA3, DNAJB14, DNAJC11, DNAJC30, DNAJC5, DNAJC9, DNAJC9-AS1, DNM2, DNMT1, DNMT3B, DOCK7, DOCK8, DOHH, DONSON, DPEP3, DPM2, DPP9, DPY19L4, DPY30, DPYSL5, DR1,
DRAXIN, DRC8, DSTYK, DTYMK, DUSP14, DUSP15, DUSP3, DVL2, DYNC1LI1, DYNC1LI2, DYRK1A, DZANK1, E2F7, EAPP, EBPL, ECI1, EDRF1, EEA1, EEF1A1, EEF1DP3, EEIG1, EFCAB14, EFR3A, EFTUD2, EGR1,
EIF1AY, EIF2B4, EIF2S1, EIF3A, EIF3D, EIF3J, EIF4A2, EIF4B, EIF4EBP1, EIF4G2, EIF4G3, EIF4H, ELAC1, ELOVL1, ELOVL7, ELP5, EMILIN2, EML3, EML5, ENOSF1, ENTPD5, EOGT, EOMES, EPB41L5, EPCAM,
ERAP1, ERC1, ERCC5, ERCC6L2-AS1, ERI2, ERLEC1, ERO1A, ESCO1, ESPNL, ESRP1, ESRP2, ESYT1, ETF1, EVA1C, EXD3, EXOC3L2, EXOC8, EXOSC3, EXOSC6, EXT1, EYA3, F2RL1, FA2H, FAAP20, FAHD1,
FAM13B, FAM161B, FAM174C, FAM181B, FAM186B, FAM201A, FAM222A, FAM234A, FAM3B, FAM43A, FANCE, FANK1, FARS2, FBP1, FBXL18, FBXL19, FBXO38, FBXO42, FBXO8, FBXW2, FGF1, FGF11, FGFBP2, FGFR1, FHAD1,
FKBP11, FKBP15, FKBP9, FLAD1, FLJ37035, FLYWCH2, FNBP1, FOS, FOXB2, FOXE1, FOXJ2, FOXN3, FOXRED2, FREM2, FRG1, FRMD5, FRY, FTH1, FUBP1, FUS, FUT9, FXR2, FZR1, G2E3, G3BP1,
GABPA, GABPB1, GABPB1-IT1, GAD2, GADD45B, GAL3ST1, GALE, GALNT17, GAPDH, GAR1, GART, GATA6, GBA1, GCLC, GCLM, GDAP2, GID4, GIMAP4, GINS1, GINS4, GLG1, GLI3, GLIPR2, GLS2, GLT8D1,
GLUD1, GLYR1, GMCL1, GNL2, GNPNAT1, GNPTG, GOLGA1, GOLGA5, GOLGB1, GOLIM4, GOLM1, GOLPH3, GON7, GOPC, GPAM, GPATCH3, GPBP1L1, GPD1, GPR160, GPR21, GPR37L1, GPRIN2, GRK3, GRK4, GRWD1,
GSC, GSN, GSTO2, GSTP1, GSTZ1, GTF2H5, GTF3C2, GTF3C4, GTPBP4, GUCY1A1, GUF1, GUK1, GXYLT1, H1-0, H1-1, H2AC11, H2AC17, H2AC20, H2AC21, H2AC25, H2AC4, H2AC8, H2AX, H2AZ1, H2BC11,
H2BC17, H2BC21, H2BC26, H2BC5, H2BC8, H3-3A, H3-3B, H3C1, H3C11, H3C2, H3C6, H3C8, H4C13, H4C16, H4C2, H4C4, H4C5, H4C6, H4C9, H6PD, HACD4, HAGH, HAP1, HARBI1, HAT1,
HAUS2, HAUS4, HAUS6, HBP1, HBS1L, HCFC2, HCG11, HDAC6, HDHD5-AS1, HECTD1, HELQ, HERC5, HERC6, HES6, HEXIM2, HIBADH, HIGD2A, HILPDA, HINFP, HIVEP2, HLCS, HLTF, HMBS, HMGB1, HMGB2,
HMGN3, HMGXB4, HNRNPA2B1, HNRNPC, HNRNPH3, HNRNPK, HOGA1, HOOK2, HP1BP3, HPS4, HPS6, HRK, HS3ST3B1, HSD11B1L, HSP90AA1, HSP90AB1, HSPA1L, HSPA9, HSPB9, HSPBP1, HSPD1, HSPE1, HSPE1-MOB4, IARS2, IBA57,
ICA1, ICE2, ID1, IDH1, IDI1, IFNAR1, IFT20, IFTAP, IGHMBP2, IGSF9B, IKZF4, IL4I1, IL6R, ILDR1, ILF2, IMMP2L, IMMT, INAFM1, INO80, INPP5B, INPP5J, INPPL1, INTS15, IP6K1, IP6K2,
IQGAP1, IRF8, ISCU, ITGB4, ITGB5, ITPR1, ITPR2, JAG1, JAK2, JKAMP, JMJD4, JMJD6, JOSD2, JPT1, JRKL, JUNB, JUND, KANSL2, KAT6B, KCNA3, KCNB2, KCND1, KCNH1, KCNK1, KCNK13,
KCNK3, KCNK6, KCTD21, KCTD3, KCTD5, KDF1, KDM1A, KDM2B, KDM3B, KDM4C, KDR, KDSR, KHDRBS3, KHNYN, KIAA0513, KIAA0586, KIAA0753, KIAA1143, KIAA1958, KIF14, KIF15, KIF21A, KIF22, KIF3C, KIF5A,
KIF9-AS1, KITLG, KLC1, KLC2, KLHDC4, KLHDC7A, KLHL12, KLHL21, KLHL22, KLHL27, KLHL7, KNL1, KPNB1, KRABD5, KRI1, KRIT1, KRTAP10-5, KRTAP12-2, KRTAP5-6, L2HGDH, L3HYPDH, LAD1, LAGE3, LAMC1, LAMC3,
LAMP1, LAPTM4B, LARP1, LARP1B, LARP7, LBX1, LCMT2, LCTL, LDLRAD1, LEAP2, LEO1, LEPROTL1, LGALS1, LGMN, LIMK2, LIN7C, LINC00265, LINC00471, LINC00485, LINC01465, LINC01530, LINC02913, LIPT1, LIPT2, LKAAEAR1,
LLGL2, LMAN1, LMNA, LNPK, LNX1, LOC100009676, LOC100128398, LOC100128640, LOC100129794, LOC100130581, LOC100130890, LOC100130987, LOC100132273, LOC100132774, LOC100134229, LOC100134713, LOC100190939, LOC100270746, LOC100287015, LOC100287792, LOC100288842, LOC100289019, LOC100289361, LOC100292680, LOC100499177,
LOC100505648, LOC100505676, LOC100505687, LOC100506649, LOC100506686, LOC100506994, LOC100507053, LOC100507266, LOC100507299, LOC100507557, LOC100507567, LOC100507589, LOC145783, LOC148189, LOC158376, LOC202781, LOC221442, LOC254100, LOC283856, LOC284440, LOC284578, LOC284801, LOC286002, LOC389247, LOC400550,
LOC440461, LOC440925, LOC441009, LOC643770, LOC645431, LOC646626, LOC646862, LOC678655, LOC728752, LOC729156, LOC729852, LOC731223, LOC81691, LOH12CR2, LONP1, LONRF1, LPAR1, LPAR2, LRAT, LRIG2, LRP12, LRP6, LRR1, LRRC25, LRRC40,
LRRC49, LRRC57, LRRC8B, LRRC8C, LRRC8C-DT, LSM1, LSM5, LSR, LTK, LTN1, LTV1, LUC7L2, LUC7L3, LYN, LYRM4, MAB21L2, MACF1, MACIR, MACROH2A2, MAD2L2, MAF1, MAGEF1, MAGOHB, MAIP1, MAK16,
MANBA, MAP2K4, MAP4K3, MAP4K5, MAP7, MAPDA, MAPK1IP1L, MAPK6, MAPRE3, MARCHF11, MARCHF5, MARCHF6, MARCHF7, MARK3, MARVELD1, MAU2, MBLAC2, MBOAT1, MBTD1, MBTPS2, MCAM, MCIDAS, MCM4, MCM7, MCM8,
MCOLN1, MCOLN3, MCPH1, MCTP1, MCTS2, MCUB, MDC1, MDH2, MDN1, MDP1, MEAF6, MED17, MED20, MED29, MEGF9, MEIG1, MELK, MEPCE, MESD, METAP1, METAP1D, METTL23, METTL25, MEX3B, MFSD2A,
MGA, MGAT2, MGC16703, MICAL1, MICOS13, MICU2, MIDN, MIEF2, MINAR1, MINDY2, MIOS, MIPOL1, MIR1193, MIR1231, MIR127, MIR145, MIR150, MIR1539, MIR203A, MIR203B, MIR25, MIR301B, MIR3178, MIR3187, MIR3193,
MIR320A, MIR3676, MIR377, MIR3917, MIR4449, MIR4515, MIR4519, MIR4521, MIR4638, MIR4651, MIR4707, MIR4729, MIR4749, MIR4800, MIR494, MIR497HG, MIR598, MIR638, MIR658, MIR933, MIRLET7I, MLLT10P1, MLNR, MLX, MLYCD,
MMP19, MNAT1, MORC3, MPLKIP, MPND, MRPL1, MRPL11, MRPL16, MRPL21, MRPL34, MRPL48, MRPL50, MRPL51, MRPL55, MRPL57, MRPL58, MRPS12, MRPS18C, MRPS30, MRPS33, MRPS7, MRTFA, MSH2, MSH4, MSX1,
MTF2, MTHFD2, MTMR10, MTMR7, MTMR9, MTX1, MXI1, MYG1, MYL12A, MYO1D, MYO1E, MYO6, MYRIP, MZF1, NAF1, NAGPA, NAPA, NASP, NAT10, NAXE, NBPF1, NCAPG2, NCEH1, NCK2, NCOR1,
NCS1, NDC1, NDEL1, NDRG1, NDUFA11, NDUFA6, NDUFA7, NDUFB1, NDUFB10, NDUFV3, NEBL, NELFA, NEXN, NFKBIL1, NFX1, NGRN, NHLRC3, NIBAN1, NID1, NINJ1, NINL, NIPAL1, NKIRAS1, NKRF, NKTR,
NLRP14, NME6, NOB1, NOC4L, NOL11, NOL7, NOL8, NOP14, NOP16, NOP9, NOS1AP, NOSIP, NOXA1, NPC1, NPC2, NPM1, NPY2R, NR4A2, NSG2, NSMAF, NSMCE4A, NSUN7, NUDT8, NUFIP2, NUP133,
NUP155, NUP214, NUP54, NUP62, NUP85, NUP88, NUP98, NUSAP1, NVL, NXF1, OAZ1, OAZ2, OCIAD1, OCIAD2, ODAD3, ODF2, OGA, OGDH, OIP5, OIP5-AS1, ORC3, OSBPL1A, OSGIN2, OTUD6A, OXLD1,
P2RY1, P2RY8, PA2G4, PABPC1L, PACC1, PAF1, PAICS, PAIP2, PAK2, PALD1, PALS1, PAPLN, PAPOLA, PAQR3, PARD6B, PARN, PARP16, PARP3, PAWR, PBLD, PCBD2, PCCA, PCDH9, PCDHAC1, PCDHGB8P,
PCID2, PCLO, PCNA-AS1, PCNP, PCYT1A, PDCD11, PDCD6IP, PDE4DIP, PDLIM1, PDRG1, PDSS2, PELP1, PER1, PET117, PEX3, PF4, PGAM5, PGAP2, PGAP4, PGLS, PGS1, PHF20L1, PHF5A, PHF8, PHLDA3,
PHTF2, PHYH, PIAS2, PIGP, PIGV, PIGX, PIK3R1, PIK3R3, PIKFYVE, PINX1, PITPNB, PJVK, PKN2, PKP3, PLA2G3, PLAC4, PLCXD1, PLD1, PLEKHA8P1, PLEKHJ1, PLEKHO2, PLK1, PLK2, PLK3, PLPBP,
PLPP1, PLPP3, PLPP4, PMAIP1, PNISR, PNN, PNO1, PNP, PNRC2, POC1B, POC1B-GALNT4, POGK, POLA2, POLD1, POLD4, POLDIP3, POLE, POLE4, POLG2, POLR1F, POLR1G, POLR2A, POLR3D, POLR3F, POLR3G,
POLR3H, POM121L2, POMK, POMT2, POP1, POR, PPAT, PPDPF, PPFIBP1, PPIB, PPIF, PPL, PPM1G, PPM1L, PPP1R13L, PPP1R2, PPP1R8, PPP2R3C, PPP2R5E, PPP3CA, PPP3CA-DT, PPP3CB, PPTC7, PPWD1, PQBP1,
PRAMEF12, PRICKLE3, PRIMPOL, PRKAR1A, PRKAR2B, PRKCSH, PRKDC, PRKRA, PRKRIP1, PRMT3, PRMT5, PRMT8, PRORP, PRORSD1P, PROSER1, PRPF31, PRPF40A, PRR16, PRUNE2, PSAT1, PSIP1, PSMA3-AS1, PSMA4, PSMA6, PSMB2,
PSMC4, PSMD12, PSMD8, PSME3, PSPH, PTBP2, PTGER1, PTGR2, PTGS2, PTH2R, PTPDC1, PUM1, PUS7, PVT1, PWP2, PXMP2, PXYLP1, PYGB, PYGL, QDPR, QRICH1, RAB11A, RAB11FIP3, RAB1B, RAB23,
RAB33B, RAB34, RAB3A, RAB3IP, RAB5C, RABGAP1, RABL2B, RAD23A, RAD23B, RAD51, RAD51D, RAD52, RAD54L, RAF1, RALBP1, RANBP10, RANBP2, RANGAP1, RARRES1, RARS1, RARS2, RASEF, RASGRP1, RASSF10, RAVER1,
RAX, RB1CC1, RBBP5, RBBP6, RBL1, RBM14, RBM14-RBM4, RBM15, RBM22, RBM26-AS1, RBM28, RBM39, RBM4, RBM5, RBM6, RBM7, RBMX, RBSN, RCBTB1, RCC1, RCC1L, RCN2, RDH10, REEP2, REEP3,
RELL1, RESF1, REV1, REX1BD, RFC1, RFC2, RFESD, RFX3, RFXANK, RGL1, RGL2, RGS2, RGS7, RHEBL1, RHOBTB3, RHOV, RIBC2, RIC3, RIDA, RIMKLA, RINT1, RIPK2, RIPPLY2, RITA1, RMC1,
RMI1, RMND1, RNASE4, RNASEH1, RNASEH1-DT, RNASET2, RNF138P1, RNF207, RNF215, RNF25, RNF38, RNU11, RNU12, ROGDI, ROM1, RPAIN, RPL10, RPL26, RPL27, RPL31, RPL36, RPL36AL, RPL37, RPL39, RPL39L,
RPL5, RPL6, RPLP0, RPLP1, RPP25, RPPH1, RPRD1B, RPRML, RPS11, RPS14, RPS15A, RPS19, RPS20, RPS24, RPS25, RPS27L, RPS4Y1, RPS6, RPS6KA5, RPS9, RPSA, RPUSD2, RRAD, RRAGA, RRAGD,
RRBP1, RRS1, RSAD1, RSBN1L, RSRC1, RTKN2, RTN2, RUSC1, RUSC1-AS1, RUSC2, RUVBL1, RWDD1, RYR3, SACK1D, SALL4, SAMD10, SAMD15, SANBR, SARAF, SARS2, SC5D, SCAMP1, SCAMP2, SCARNA2, SCARNA22,
SCFD1, SCLY, SCT, SDC1, SDCBP, SDCCAG8, SDE2, SDHAF2, SDHAF4, SDHB, SDR39U1, SEC31A, SEC61B, SECISBP2, SEH1L, SELENOH, SELENOM, SELENOT, SELENOW, SEMA3C, SEMA4B, SEMA5B, SENP2, SEPHS1, SEPTIN10,
SERAC1, SERPINA5, SERPINI1, SESN2, SETD2, SETD3, SETD4, SETDB2, SF3A1, SF3B3, SF3B4, SF3B6, SH2B3, SH2D3A, SHARPIN, SHLD2, SHQ1, SIAH1, SIRT1, SKA3, SKIC8, SLC12A2, SLC12A9, SLC16A9, SLC17A7,
SLC22A20P, SLC25A12, SLC25A33, SLC25A42, SLC25A6, SLC26A6, SLC27A3, SLC29A1, SLC30A10, SLC30A5, SLC31A1, SLC33A1, SLC35A5, SLC38A1, SLC38A2, SLC38A6, SLC3A2, SLC44A1, SLC4A8, SLC71A1, SLC75A1, SLC8B1, SLC9A1, SLC9A7, SLC9D1,
SLTM, SMARCA4, SMARCC1, SMARCD2, SMC1B, SMC5, SMIM45, SMIM7, SMO, SMOC2, SMPD1, SMYD2, SNAP47, SNAPC1, SNAPC3, SND1, SNHG1, SNHG11, SNHG12, SNHG15, SNHG3, SNHG6, SNORA48, SNORD104, SNORD110,
SNORD115-12, SNORD115-9, SNORD138, SNORD25, SNORD4A, SNORD80, SNTB2, SNU13, SNX14, SNX16, SNX17, SNX7, SNX8, SOCS4, SON, SORCS2, SOWAHC, SOWAHD, SOX14, SOX5, SP2, SPAG5, SPAG5-AS1, SPATS2, SPCS1,
SPG11, SPHKAP, SPINT1, SPINT2, SPNS1, SPON1, SPOP, SPRTN, SPRY1, SPRYD7, SPSB4, SQLE, SRF, SRL, SRP9, SRPK2, SRRD, SRRT, SRSF1, SRSF11, SRSF2, SRSF3, SRSF4, SRSF6, SRSF7,
SSR1, SSR4P1, SSU72, ST3GAL3, ST6GALNAC6, ST8SIA4, STAG1, STAM, STAM2, STARD4, STARD7, STAT3, STAU2, STEAP4, STK36, STMN1, STMP1, STOM, STRAP, STRN, STT3B, STX18, STYXL1, SUCLG1, SUDS3,
SUGCT, SUGP1, SUGP2, SUGT1, SUMF2, SUMO1, SUPT20H, SUPT4H1, SUPV3L1, SURF1, SURF2, SURF4, SUV39H2, SWI5, SYCE2, SYNE4, SYNGR4, SYNJ2, SYNRG, TACSTD2, TAF12, TAF2, TAF3, TALDO1, TAMM41,
TANGO6, TAOK2, TARS2, TATDN2, TBC1D22A, TBC1D4, TBK1, TBL2, TCAIM, TCF12, TCF23, TCF24, TECPR2, TEDC1, TELO2, TENT5B, TERB2, TERT, TEX10, TEX261, TFCP2, TFPI2, TFPT, TFRC, TGFA,
TGFBR1, TGOLN2, THAP10, THAP11, THAP4, THAP9, THBS4, THEM4, THRAP3, TIA1, TIGAR, TIMM13, TIMM17A, TIMM17B, TIMM44, TIMM9, TIMP4, TLX3, TM2D3, TMED1, TMED8, TMEM101, TMEM127, TMEM131, TMEM131L,
TMEM143, TMEM170A, TMEM179B, TMEM209, TMEM213, TMEM223, TMEM238, TMEM26, TMEM267, TMEM39A, TMEM41B, TMEM42, TMEM60, TMEM63A, TMEM69, TMEM87A, TMEM9, TMPO, TMSB4X, TNFAIP1, TNFRSF18, TNK2, TNNT2, TOB1, TOB2,
TOE1, TOGARAM1, TOM1L1, TOMM20, TOMM20L, TOR4A, TOX4, TPCN1, TPD52L2, TPD52L3, TPST1, TPT1, TRA2B, TRAIP, TRAPPC10, TRAPPC12, TRAPPC3, TRAPPC4, TRAPPC6B, TRIM13, TRIM2, TRIM25, TRIM37, TRIM41, TRIM44,
TRIM45, TRIM52, TRIM54, TRIM59, TRIM65, TRIM8, TRIM9, TRIP4, TRMO, TRMT5, TRMT6, TRMU, TRNT1, TRPC1, TRPC3, TRPV1, TSEN2, TSGA10, TSGA10IP, TSLIG3B, TSLIG3C, TSNAXIP1, TSPAN2, TSR3, TTBK2,
TTC17, TTC28-AS1, TTC3, TTC4, TTI1, TTLL4, TTLL9, TTPAL, TTTY15, TUBGCP3, TUBGCP4, TUFM, TUFT1, TULP3, TUSC3, TUT7, TWIST1, TXN2, TXNDC17, TYMSOS, U2AF1, U2SURP, UBAP2, UBE2D3, UBE2K,
UBE2N, UBE2R2, UBE2S, UBE3A, UBE4A, UBR4, UBR7, UBTD1, UBTD2, UCHL5, UGDH, UIMC1, ULK2, UNC79, UNKL, UPB1, UPF3A, UQCC3, UQCRQ, URB1, UROD, USO1, USP15, USP20, USP25,
USP32, USP35, USP39, USP9X, USPL1, VCP, VCPIP1, VPS13A, VPS26A, VPS35, VPS36, VPS37A, VPS4B, VWDE, WASL, WBP4, WDFY2, WDFY3, WDFY3-AS2, WDHD1, WDR20, WDR3, WDR33, WDR37, WDR6,
WDR7, WDR83OS, WDSUB1, WLS, WTAP, WTIP, WWC2, WWC2-AS2, XBP1, XPO1, XRCC6, XRN2, YARS1, YEATS4, YKT6, YME1L1, YTHDF2, YWHAG, YY1AP1, ZBTB14, ZBTB4, ZBTB43, ZBTB45, ZC2HC1A, ZC2HC1C,
ZC3H10, ZCCHC7, ZCCHC8, ZCWPW1, ZDHHC2, ZDHHC24, ZFAND5, ZFAND6, ZFP42, ZFP64, ZFP91, ZFP91-CNTF, ZFR, ZGRF1, ZHX1-C8orf76, ZIC5, ZMPSTE24, ZMYM5, ZMYND10, ZNF10, ZNF169, ZNF174, ZNF189, ZNF214, ZNF25,
ZNF250, ZNF263, ZNF264, ZNF274, ZNF292, ZNF3, ZNF34, ZNF345, ZNF346, ZNF385A, ZNF397, ZNF398, ZNF425, ZNF43, ZNF436-AS1, ZNF440, ZNF460, ZNF506, ZNF513, ZNF527, ZNF542P, ZNF544, ZNF566, ZNF574, ZNF593,
ZNF595, ZNF620, ZNF697, ZNF7, ZNF718, ZNF74, ZNF770, ZNF774, ZNF780A, ZNF786, ZNF790, ZNF8, ZNF814, ZNF823, ZNF830, ZNF837, ZNF839, ZNF875, ZNHIT2, ZNRD2, ZNRF3, ZSCAN2, ZSCAN31, ZSCAN32, ZSWIM7

Set: HDAC6 H1-hESC hg19
